Relations of Homo sapiens FHIP1A in curated interaction databases, through Pathway Commons

FHIP1A interacts with ADGRL2 (IntAct) [PMID 34882091]; AKTIP (IntAct/BioGRID) [PMID 26186194, 28514442, 32073997, 33961781, 34882091]; ALB (IntAct) [PMID 34882091]; ALDH18A1 (IntAct) [PMID 34882091]; ALG1 (IntAct) [PMID 34882091]; ANKRD27 (IntAct) [PMID 34882091]; AP4B1 (IntAct/BioGRID) [PMID 34882091]; AP4E1 (IntAct/BioGRID) [PMID 32073997, 34882091]; AP4M1 (IntAct) [PMID 32073997, 34882091]; APOA1 (IntAct) [PMID 34882091]; APPL1 (IntAct/BioGRID) [PMID 34882091]; ARFGAP2 (IntAct) [PMID 34882091]; ARHGAP1 (IntAct) [PMID 34882091]; ATG16L1 (BioGRID) [PMID 37689310]; ATP13A3 (IntAct) [PMID 34882091]; ATP1A1 (IntAct) [PMID 34882091]; ATP1B3 (IntAct) [PMID 34882091]; ATP5F1C (IntAct) [PMID 34882091]; ATP5MF (IntAct) [PMID 34882091]; ATP5PB (IntAct) [PMID 34882091]; ATP9A (IntAct/BioGRID) [PMID 34882091]; BTF3 (IntAct) [PMID 34882091]; CDC42EP1 (IntAct) [PMID 34882091]; CDKN2A (IntAct) [PMID 34882091]; CHP1 (IntAct) [PMID 34882091].
FHIP1A interacts with CKB (IntAct) [PMID 34882091]; CLEC16A (IntAct) [PMID 34882091]; COX4I1 (IntAct) [PMID 34882091]; CTIF (BioGRID) [PMID 29395067]; CWC25 (IntAct) [PMID 34882091]; DLST (IntAct) [PMID 34882091]; DNAJB6 (IntAct) [PMID 34882091]; DSC1 (IntAct) [PMID 34882091]; DYNC1I2 (BioGRID) [PMID 28718761]; ECE1 (IntAct) [PMID 34882091]; ERC1 (IntAct) [PMID 34882091]; ESR1 (IntAct/BioGRID) [PMID 31527615]; FAM133B (IntAct) [PMID 34882091]; FAM135A (IntAct) [PMID 34882091]; FASTKD5 (IntAct) [PMID 34882091]; FHIP1B (IntAct) [PMID 34882091]; FLG2 (IntAct) [PMID 34882091]; FMC1 (IntAct) [PMID 34882091]; GAPDH (IntAct) [PMID 34882091]; GCDH (IntAct) [PMID 34882091]; GIPC1 (IntAct/BioGRID) [PMID 29467281]; HACD3 (IntAct) [PMID 34882091]; HBB (IntAct) [PMID 34882091]; HELZ (IntAct) [PMID 34882091]; HLA-B (IntAct) [PMID 34882091].
FHIP1A interacts with HLCS (IntAct) [PMID 34882091]; HOOK1 (IntAct/BioGRID) [PMID 28718761, 34882091]; HOOK2 (IntAct) [PMID 34882091]; HOOK3 (IntAct/BioGRID) [PMID 28514442, 28718761, 33961781, 34882091]; IDH3B (IntAct) [PMID 34882091]; IGF2R (IntAct) [PMID 34882091]; IGHA1 (IntAct) [PMID 34882091]; ILVBL (IntAct) [PMID 34882091]; KIF1B (BioGRID) [PMID 29395067]; KIF5A (IntAct/BioGRID) [PMID 34882091]; KIF5B (IntAct/BioGRID) [PMID 34882091]; KIF5C (BioGRID) [PMID 34882091]; KIFBP (IntAct) [PMID 34882091]; KLC1 (IntAct/BioGRID) [PMID 34882091]; KLC2 (IntAct/BioGRID) [PMID 34882091]; KLC3 (IntAct/BioGRID) [PMID 34882091]; KLC4 (IntAct/BioGRID) [PMID 34882091]; KRT17 (IntAct) [PMID 34882091]; KRT3 (IntAct) [PMID 34882091]; KRT31 (IntAct) [PMID 34882091]; KRT32 (IntAct) [PMID 34882091]; KRT33A (IntAct) [PMID 34882091]; KRT33B (IntAct) [PMID 34882091]; KRT34 (IntAct) [PMID 34882091]; KRT4 (IntAct) [PMID 34882091].
FHIP1A interacts with KRT77 (IntAct) [PMID 34882091]; KRT82 (IntAct) [PMID 34882091]; KRT83 (IntAct) [PMID 34882091]; KRT85 (IntAct) [PMID 34882091]; KRT86 (IntAct) [PMID 34882091]; KRTAP11-1 (IntAct) [PMID 34882091]; KRTAP4-3 (IntAct) [PMID 34882091]; LGALS3BP (IntAct) [PMID 34882091]; LNPEP (IntAct) [PMID 34882091]; LPCAT1 (IntAct) [PMID 34882091]; LRP2 (IntAct) [PMID 34882091]; LTN1 (IntAct) [PMID 34882091]; LYZ (IntAct) [PMID 34882091]; MAIP1 (IntAct) [PMID 34882091]; MRPS12 (IntAct) [PMID 34882091]; MYO6 (IntAct/BioGRID) [PMID 29467281]; NINL (IntAct) [PMID 34882091]; NME2 (IntAct) [PMID 34882091]; OCRL (IntAct) [PMID 34882091]; P4HA1 (IntAct) [PMID 34882091]; PCCA (IntAct) [PMID 34882091]; PCCB (IntAct) [PMID 34882091]; PFDN1 (IntAct) [PMID 34882091]; PFDN5 (IntAct) [PMID 34882091]; PFDN6 (IntAct) [PMID 34882091].
FHIP1A interacts with PIGS (IntAct) [PMID 34882091]; PKP1 (IntAct) [PMID 34882091]; PRMT5 (IntAct) [PMID 34882091]; RAB11A (BioGRID) [PMID 34079125]; RAB11FIP1 (IntAct) [PMID 34882091]; RAB5A (BioGRID) [PMID 34079125]; RAB5C (BioGRID) [PMID 34079125]; RABGAP1 (IntAct) [PMID 34882091]; RCE1 (IntAct) [PMID 34882091]; RIMBP3 (IntAct) [PMID 34882091]; RRM2 (IntAct) [PMID 34882091]; S100A7 (IntAct) [PMID 34882091]; S100A8 (IntAct) [PMID 34882091]; S100A9 (IntAct) [PMID 34882091]; SCAMP1 (IntAct) [PMID 34882091]; SCAMP3 (IntAct) [PMID 34882091]; SHMT2 (IntAct) [PMID 34882091]; SIGMAR1 (IntAct) [PMID 34882091]; SLC16A1 (IntAct) [PMID 34882091]; SLC25A10 (IntAct) [PMID 34882091]; SLC25A6 (IntAct) [PMID 34882091]; SLC38A1 (IntAct) [PMID 34882091]; SLC39A14 (IntAct) [PMID 34882091]; SLC7A5 (IntAct) [PMID 34882091]; SNAP29 (IntAct) [PMID 34882091].
FHIP1A interacts with SNX1 (IntAct/BioGRID) [PMID 34882091]; SNX2 (IntAct/BioGRID) [PMID 34882091]; SNX3 (BioGRID) [PMID 34882091]; SNX30 (IntAct/BioGRID) [PMID 34882091]; SNX4 (IntAct) [PMID 34882091]; SREK1IP1 (IntAct) [PMID 34882091]; STIL (IntAct) [PMID 34882091]; STX7 (IntAct) [PMID 34882091]; TARS2 (IntAct) [PMID 34882091]; TFRC (IntAct) [PMID 34882091]; THEM6 (IntAct) [PMID 34882091]; TMEM161A (IntAct) [PMID 34882091]; TMEM33 (IntAct) [PMID 34882091]; TNFRSF1A (BioGRID) [PMID 34882091]; TOP1 (IntAct) [PMID 34882091]; TTC1 (IntAct) [PMID 34882091]; UQCRC2 (IntAct) [PMID 34882091]; VIRMA (BioGRID) [PMID 29507755]; VKORC1 (IntAct) [PMID 34882091]; VSIG8 (IntAct) [PMID 34882091]; ZCCHC17 (IntAct) [PMID 34882091].
FHIP1A is in a complex with AKTIP (IntAct) [PMID 14681455, 32073997, 34882091]; HOOK1 (IntAct) [PMID 14681455, 32073997, 34882091]; HOOK3 (IntAct) [PMID 14681455, 32073997, 34882091].